GO term: I-SMAD binding
Species: Macaca mulatta
Database: Gene Ontology annotations
Description: Binding to an inhibitory SMAD signaling protein.
Identifier: GO:0070411
Parent terms: is a SMAD binding
Aspect: molecular function
Evidence codes: IBA biological aspect of ancestor; IEA electronic annotation

Genes annotated directly: enables, IBA (4):
AXIN2, SMAD3, SMAD5, SMAD9

Genes annotated directly: enables, IBA; IEA (6):
SMAD7, SMAD4, AXIN1, SMAD2, SMAD6, SMAD1

Genes annotated directly: enables, IEA (6):
FKBP1A TGFB1I1 TGFBR1 SMURF1 CTNNB1 ACVR1B
